# GO0046697 decidualization

Organism: Homo sapiens
Source: miEAA, miRWalk GO mature

microRNAs (49):
- hsa-miR-331-3p
- hsa-miR-143-3p
- hsa-miR-181a-5p
- hsa-miR-26a-5p
- hsa-miR-330-5p
- hsa-miR-10a-5p
- hsa-let-7b-5p
- hsa-miR-155-5p
- hsa-miR-132-3p
- hsa-miR-449c-5p
- hsa-miR-652-3p
- hsa-miR-27b-3p
- hsa-let-7a-5p
- hsa-miR-100-5p
- hsa-let-7c-5p
- hsa-miR-223-3p
- hsa-miR-125a-5p
- hsa-miR-30a-5p
- hsa-miR-128-3p
- hsa-miR-31-5p
- hsa-miR-590-3p
- hsa-miR-146b-5p
- hsa-miR-98-5p
- hsa-miR-744-5p
- hsa-miR-1908-5p
- hsa-miR-146a-5p
- hsa-miR-361-5p
- hsa-miR-346
- hsa-miR-299-5p
- hsa-miR-1226-3p
- hsa-miR-92a-3p
- hsa-miR-101-3p
- hsa-miR-125b-5p
- hsa-miR-296-3p
- hsa-miR-99a-5p
- hsa-miR-103a-3p
- hsa-miR-335-5p
- hsa-miR-199a-3p
- hsa-miR-320a-3p
- hsa-miR-26b-5p
- hsa-miR-328-3p
- hsa-miR-137-3p
- hsa-miR-663a
- hsa-miR-199a-5p
- hsa-miR-17-5p
- hsa-miR-124-3p
- hsa-miR-16-5p
- hsa-miR-93-5p
- hsa-miR-3934-5p
